# 'de novo' UMP biosynthetic process

Organism: Danio rerio
Source: Gene Ontology annotations
Aspect: biological process
Evidence codes: IEA electronic annotation

The chemical reactions and pathways resulting in the formation of UMP, uridine monophosphate, starting with the synthesis of (S)-dihydroorotate from bicarbonate; UMP biosynthesis may either occur via reduction by quinone, NAD+ or oxygen.

Genes annotated directly (2):
- cad (carbamoyl-phosphate synthetase 2, aspartate transcarbamylase, and dihydroorotase): involved in, IEA
- umps (uridine monophosphate synthetase): involved in, IEA

Identifier: GO:0044205
Synonyms: 'de novo' UMP biosynthesis
Parent terms: is a UMP biosynthetic process
